Organism: Homo sapiens
Source: miEAA, miRPathDB GO Cellular component mature

microRNAs (11):
hsa-miR-1-3p, hsa-miR-133a-3p, hsa-miR-133b, hsa-miR-18a-5p, hsa-miR-21-5p, hsa-miR-222-3p, hsa-miR-2277-5p, hsa-miR-4505, hsa-miR-5787, hsa-miR-6825-5p, hsa-miR-9-5p

microRNA set: distal axon
